# ZFP30 (ZFP30 zinc finger protein)

Organism: Homo sapiens
Source: ChEA3 tissue library, ovary
Content: genes co-expressed with the factor in samples of this tissue

Co-expressed genes (300):
HIGD1C, RPL5P18, THAP12P2, RP3-415N12.1, RP11-310H4.6, AL121657.4, RP11-317B7.2, AC006328.1, AC012005.2, RP11-42O15.2, CTA-415G2.2, FAM133CP, ZNF736P8Y, HNRNPA1P73, RP11-332O19.2, RP11-18B3.3, MTND1P34, BTBD10P2, SETP11, FARSBP1, RP11-5A11.2, BNIP3P29, MTCO3P17, AC005776.1, COX6CP8,
RPL21P32, RP11-2G17.1, NPM1P28, RP11-204E4.4, RP13-93L13.1, OR7E117P, SETP22, RP11-107K17.2, ETF1P1, MTND2P40, AC138517.6, AC023128.2, TERF1P1, CTAGE11P, AC092106.1, AGGF1P3, RP11-481A20.10, PPATP1, OR4A14P, RPL12P14, POLR3C, ETV3L, RP11-359H18.2, HNRNPA1P11, RAB41,
RP11-1217F2.9, ZNF849P, IL6STP1, GPX1P2, MPHOSPH8, RP11-102M11.1, RP11-257I8.1, RP6-24A23.6, HORMAD1, HNRNPA1P36, RP3-405J10.5, AC139103.1, CPLANE1, HNRNPKP3, RP11-484D2.3, RPL31P58, CCDC30, CDCA3, CBX3P5, HNRNPCP8, HNRNPA1P37, RP11-382H24.2, RP11-365O16.5, CTD-2083E4.5, AC124914.3,
LSMEM1, RP11-302F12.2, AC126544.4, SEPTIN14P12, MTA3, RP11-1074O12.1, CNOT6LP1, RPL31P7, AC009963.6, RP11-365D23.4, DCAF13P3, AC105402.2, HNRNPA1P13, IL33R, MTND4P13, RP11-252O18.3, RP11-478B9.3, GSX2, RPS10P3, DUTP2, KRABD2, AC007326.9, TLK1P1, RPL12P4, TAS2R19,
RP11-22B10.3, ERMN, RPL21P129, SCG3, RP11-193I22.2, RP11-744D14.1, SEL1L2, GMEB1, RPL17P26, UBTFL9, SETP3, KRTAP4-1, AP000866.1, NTSR2, ZNF507, RP11-474L11.5, IMMP1LP1, HNRNPDP1, IKZF3, SETP20, RP11-616M17.1, B3GAT2, NF1P12, CDK20, RPS13P2,
VSX2, RPL17P20, CYP3A7-CYP3A51P, TAS2R63P, RPS3AP46, DORIP1, RP11-531F16.3, SETP14, RPL21P127, AC004019.10, RPL5P17, KIF5B, RPS3AP39, DYNLT2, SETP5, HNRNPA1P43, CTAGE16P, E2F6P4, HSPA8P11, CUL4AP1, RP11-927P21.5, CTC-463N11.1, SLC25A52, FZD4, AC079248.1,
HNRNPA1P12, MTND4LP5, PDCL3P4, RP11-9D8.1, RP11-56B16.2, CALM2P4, RP11-729L2.2, SLC16A6P1, SLC9A7, RHOXF2B, PFN1P2, KIAA1143, HSPA8P18, UBE2V1P2, NDUFB9P2, RPS4XP1, USP9YP21, OPRD1, U91328.2, RNF144A, RP11-557F20.2, RP11-58A17.2, RP4-714D9.4, LHFPL5, SETP21,
HSPA14, ZNF44, TYW3, HSP90B3P, NDE1, NPM1P48, LDHBP2, ZNF37A, VN1R81P, CTD-2542C24.14, RAB39A, LGI2, HMGB3P15, RMI1, KRT8P22, NOTCH2NLA, RP11-446E9.1, PLEKHA4, NKAPP1, MED6, OR7E33P, RP11-673D15.9, RPL12P17, TOMM20L, HNRNPA1P52,
GPR171, PARP15, RP11-1217F2.22, SETSIP, ZNF85, BAZ2B, HAUS6P1, CCDC13, ARF1P2, ADAP1, OTUD3, FSD2, THAP12P3, C9orf152, HNRNPA3P8, RP11-39C10.1, CEP44, KRT8P9, RP11-206F17.2, HOXD10, MTND6P4, RP11-673D15.8, HNRNPA1P15, CSNK2A3, ZCCHC9,
RP11-430L17.1, RPL9P25, RP11-561N12.2, ZNF699, OCLM, ZNF285, ICE2, USP46, RPS4XP13, KCNK2, SPP2, TMX2P1, RPS15AP10, RP11-114G11.3, TBC1D12, RPL12P33, RP11-47I22.4, RPS4XP17, EIF2S2P2, RP11-382N13.1, PNMA5, RP1-190J20.2, IKZF2, TRAPPC3L, RPL12P15,
ANKRD62P1, TSNAX-DISC1, RAB13, COA1, PIGB, ZUP1, PSMD10P1, SHISA9, AC110615.1, LRR1, FBXL2, SRD5A1, RPL7P14, NPM1P24, CASP6, EEF1A1P31, ANKRD12, ANGEL2, HDAC2, ZNF682, PPIEL, FAM186A, PGAM1P7, PIK3CG, DDX27,
INSM2, DDX3Y, RP5-928E24.4, TAS2R15P, BRCC3, RP5-1132H15.3, CASP8AP2, DFFBP1, RHOXF2, IGSF5, ZNF729, ERLEC1P1, RP11-536C10.3, RP11-490K7.1, ASTE1, RP11-64B16.2, RP11-50D9.1, RP11-401L13.4, FABP5P3, FANCB, FBXO22, AC091493.1, ZNF391, N4BP2, CTC-308K20.3
